ZNF497 (zinc finger protein 497)
Homo sapiens, ChEA3 tissue library, colon

Content: genes co-expressed with the factor in samples of this tissue

Co-expressed genes (300):
P3H1, ASB16, SLC38A7, FKRP, RP4-800G7.2, SPRED3, DUXA, DPF2, CEP89, SCN1B, LTO1, RCN2, WHAMMP2, RNF215, KCNJ14, ZNF517, RSPH14, PINLYP, AC006014.8, TMEM40, RP11-358L22.2, ANKK1, RP11-44F14.1, RP11-460G11.2, TTL,
B3GAT1, AANAT, SLC27A1, DNAH5, CTD-2206N4.4, TMEM91, C3orf62, CPT1C, RILPL1, NARF, SEPTIN12, METTL22, ZNF419, ZNF500, SERPINB10, KAT7, KCNJ15, ANKRD7, CCDC81, CACNG8, ACTR3B, CSMD2, SLC35D4, BEND6, PSG6,
HRH4, RAD51D, ATP8B3, DNAJC18, TRIM45, CD300LD, RHD, LECT2, ZNF599, RP11-762H8.2, RPS6KL1, CUZD1, TYRO3, ZNF225, ZSCAN2, CFL1P1, STMP1, ZNF826P, ZNF333, DNAJB7, SCN3B, RP1-217P22.2, SCD5, DNMT3A, TBX19,
ZNF542P, ZNF530, ARHGAP22, ZYG11A, TOGARAM2, GRM1, CCL16, RBM28, TMEM78, TCAF2, ZNHIT3, RP11-483G21.3, ZFP42, ZNF667, AC026248.1, MRI1, LCMT2, AL022344.2, CCDC157, P3H4, NXPE3, EML6, TBC1D7, KCNH5, GLB1L3,
CFAP206, VN1R1, ST8SIA5, CPN2, BEND2, ARHGAP28, CICP27, GPR137C, ORC6, VNN3P, TCTN1, ZNF37BP, FAM186A, BTBD7P1, RP11-169L17.3, ORAI2, PGBD2, RP11-22C8.1, EEF1AKMT3, NBEAP1, USE1, TCTN2, EFCAB10, NXNL2, FADS3,
SRD5A1, ANKLE1, PLEKHD1, STKLD1, DSEL, TTC7B, XKR5, SNTN, BSND, CFAP69, FAM227A, CHRNB4, KLRD1, CFAP157, LCAT, CDIN1, C16orf95, POTEH, KCNMB4, ACOXL, FBXW12, TTC16, CACNA1A, DRC8, NPAP1,
LYRM4, CLLU1, RP11-99A14.1, C1QTNF6, SLC24A4, DMC1, ZKSCAN3, CYB5R5, TMEM130, WDR59, TFAP4, TSPYL3, FRS3, AC008810.1, AL135745.1, SCRG1, RP5-859M6.1, XRCC2, TRUB2, ANKS3, GOLGA8IP, SLC2A11, PKD1L2, WHAMMP3, GSTT4,
RPGRIP1, PALM2AKAP2, SCLY, CALN1, RP11-93O17.2, CEACAM19, OR7A5, RP1-34L19.1, RP5-961K14.2, RPSAP67, TGM5, ZNF99, L2HGDH, GRM6, FGD5P1, VN1R10P, RP11-531F16.3, ARSG, ZNF527, FBXO42, TXNRD2, SLC4A8, GINS3, CNR2, DSCR8,
CASP14, FGF13, MCF2L2, TTC34, FRMPD3, TBX6, POU5F2, PRDM14, CCDC38, DRC7, FBLN7, HPS4, RDH16, FBXO15, NSUN4, SLC1A6, CA5B, LMOD3, CAPS, AC027612.3, KCNMB3, LETM2, OR4A49P, SCART1, GJD4,
SLC6A16, SLC9A7, FAM124A, POMT2, TRIM64C, MYCBPAP, SLC29A4, RIPPLY3, GVQW1, CPAMD8, TNR, DBF4B, ZC3H11D, CYP46A1, RP11-577H5.1, HAMP, C2CD3, LRTM3, TMC2, MORN4, CHAF1B, AL365202.1, PRR11, ST3GAL2, ADGRD2,
TEX35, CALML6, AP003068.18, RP11-451G4.2, TRAPPC3L, MTCO3P21, INTS4P1, CFAP107, STK31, PCDHB16, C12orf42, GTF2IP11, ZNF284, AP002962.1, AC074141.3, METTL8, AK5, THEM4, ERVW-1, CFAP221, ZNF610, DRC3, RP11-583F2.1, SLC19A4P, INSL3,
INKA2, TRAPPC12, RP11-308N19.5, KRTAP9-6, LIMK1, CFAP251, BMS1P8, FBXO48, CDK4P1, PCDHA4, SCHIP1, SLC7A14, CACNB4, KIR3DX1, A2ML1, ACSM2A, PLXNA3, CCDC190, GFI1B, CTD-2554C21.2, KCNA7, RP11-597G23.1, TPH2, RP11-484L7.1, ANGPT4
